Gene list: fibroblast growth factor receptor signaling pathway (GO:0008543)
Species: Drosophila melanogaster
Database: FlyEnrichr library GO Biological Process 2018
Set type: genes annotated to a Gene Ontology biological process

Genes (9):
- htl (heartless)
- csw (corkscrew)
- bnl (branchless)
- sfl (sulfateless)
- pyr (pyramus)
- stumps (stumps)
- ths (thisbe)
- sgl (sugarless)
- btl (breathless)
